GO term: retina vasculature development in camera-type eye
Species: Canis lupus familiaris
Database: Gene Ontology annotations
Description: The process whose specific outcome is the progression of the vasculature of the retina over time, from its formation to the mature structure.
Identifier: GO:0061298
Synonyms: retinal vasculature development
Parent terms: is a vasculature development; part of retina development in camera-type eye
Child terms with annotated genes: retina vasculature morphogenesis in camera-type eye (3)
Aspect: biological process
Evidence codes: IEA electronic annotation; ISS sequence or structural similarity

Genes annotated directly (3):
- BMPR2 (bone morphogenetic protein receptor type 2): involved in, IEA
- PDGFRA (platelet derived growth factor receptor alpha): involved in, IEA
- PDGFRB (platelet derived growth factor receptor beta): involved in, IEA; ISS

Further genes annotated to more specific terms (3):
COL4A1, FZD4, LRP5
